Reduced muscle glycogen phosphorylase activity
Homo sapiens, Human Phenotype Ontology gene annotations

Activity of the enzyme glycogen phosphorylase in muscle tissue is below the lower limit of normal. Glycogen phosphorylase (EC 2.4.1.1) is also known as amylophosphorylase, muscle phosphorylase a and b, polyphosphorylase, and myophosphorylase.

Identifier: HP:6000358
Parent terms: is a Abnormal enzyme activity in muscle tissue

Genes with this phenotype in their diseases (1):
- PYGM (glycogen phosphorylase, muscle associated): glycogen storage disease V (OMIM:232600, 4/4)
